Organism: Homo sapiens
Source: Enrichr library Rare Diseases GeneRIF ARCHS4 Predictions
Set type: genes associated with a disease
Resource: https://www.ncbi.nlm.nih.gov/gene/about-generif

Genes (200):
HERC2P7, GPRC5C, GPC6, MIMS2, LDLR, RPS6KA3, ODAM, SLC9D1, DHCR24, HSD3B2, PLEKHG1, VEPH1, DZIP1, SMARCA1, CDO1, IL17RD, CP, FREM1, RP11-252A24.8, TRIM24, ASCL4, CHD9, SOX2, RP11-90O23.1, GLI3,
SEMA4G, MST1P2, CCDC183, POR, CEP290, GS1-124K5.7, JUN, MC2R, CHST3, SYNE2, TF, ZNF37CP, DUSP9, SLC35F5, COL4A5, CFI, IGF2BP2, HTR4, CYP17A1, REST, IGF2, GPC3, GOLGB1, CTD-2623N2.3, OBSL1,
OTX1, LHFPL6, CTC-360J11.4, RP11-133L14.2, RHBG, INTU, NOTCH2NLA, F5, C2orf72, IGFBP1, ZNF781, PROC, C4B_2, FGFBP3, ABCC2, PRDM16, C7, RELN, APOH, ISM2, APOM, CROT, C2CD2, TAB3, OTX2,
LYVE1, HMGN5, COL4A6, SERPINA5, FREM2, OTUD7B, A2M, NEDD9, HLF, ZFP36L1, NKD1, SERPINF1, HES1, HTN3, C4A, RP11-420A21.1, FDXR, LRRIQ1, ZNF518A, HS6ST1, CFAP77, HES5, HS2ST1, SLC22A31, AMBP,
RP11-383G10.1, PLEKHA5, RPL21P122, EML4, GDPD2, SEPTIN2, MSI2, RBP1, TRIM50, SLC2A10, ARHGAP5, LGR5, ACSS3, KLHDC8B, RPL21P54, SERPINA11, ZFP30, SLC47A1, CYP11B1, SOAT2, C4B, RP11-700F16.2, SEC23A, WNT7B, GNRHR,
RP11-903H12.5, MATN3, TSPAN6, GATA4, SNTB1, F2, UGT2B10, RPL21P13, AGT, INHBB, ELP1, ZNF621, SERPIND1, ASGR1, CRLF1, ASB4, AHSG, QKI, INHA, ASGR2, SERPINA7, COBLL1, MBNL3, GASK1B, APOB,
GRAMD1B, TGFBR3, SLIT2, C5, SNAPC5P1, FGFR4, EDNRB, SUMO4, KDM3A, FDX1, CYP21A2, ITIH3, SULT2A1, DENND2B, CIMIP2B, FABP7, CYP11A1, DLK1, FZD3, SMLR1, SCARB1, ZNF275, SHISA3, ITIH2, SERPINF2,
AS3MT, OVCH1, STAR, UTRN, SLC13A5, CLPSL2, BPIFB2, ROCK2, ITPR2, ACSL4, SLC16A9, FGD6, DHRS2, NOTUM, FAM181B, CDON, COL27A1, ABCC6P1, IGSF1, PEG3, FOXG1, CNN3, SP5, FNDC3B, CDH2

Gene list: 46 XX testicular disorder of sex development
